Organism: Homo sapiens
Source: Harmonizome dataset PFOCR Pathway Figure Associations 2023
Set type: pathway

Genes (8):
- CD99 (CD99 molecule (Xg blood group))
- NCF4 (neutrophil cytosolic factor 4)
- JAM2 (junctional adhesion molecule 2)
- CD44 (CD44 molecule (IN blood group))
- RAC1 (Rac family small GTPase 1)
- PXN (paxillin)
- CRK (CRK proto-oncogene, adaptor protein)
- THY1 (Thy-1 cell surface antigen)

Gene set: PMC2394659__F3
Aged Retinal Pigment Epithelium/Choroid: A Potential Substratum for the Pathogenesis of Age-Related Macular Degeneration (Pathway Figure Optical Character Recognition, )
Study: PMC2394659
Link: https://pfocr.wikipathways.org/figures/PMC2394659__F3.html
